Organism: Homo sapiens
Source: DGIdb

Targets (10):
- GRIN2B (glutamate ionotropic receptor NMDA type subunit 2B): agonist; GuideToPharmacology
- SLC1A1 (solute carrier family 1 member 1): GuideToPharmacology
- GRIN2D (glutamate ionotropic receptor NMDA type subunit 2D): agonist; GuideToPharmacology
- SLC1A3 (solute carrier family 1 member 3): GuideToPharmacology
- SLC1A6 (solute carrier family 1 member 6): GuideToPharmacology
- SLC1A2 (solute carrier family 1 member 2): GuideToPharmacology
- GRIN2A (glutamate ionotropic receptor NMDA type subunit 2A): agonist; GuideToPharmacology
- GRIN2C (glutamate ionotropic receptor NMDA type subunit 2C): agonist; GuideToPharmacology
- SLC1A7 (solute carrier family 1 member 7): GuideToPharmacology
- GRIN1 (glutamate ionotropic receptor NMDA type subunit 1): agonist; GuideToPharmacology

Compound: ASPARTIC ACID
